Organism: Homo sapiens
Source: Probes & Drugs

Targets (4):
- CTSB (cathepsin B): biochemical pActivity 5.38
- CTSK (cathepsin K): inhibitor; covalent; biochemical pActivity 8.4
- CTSS (cathepsin S): biochemical pActivity 7.64
- KCNH2 (potassium voltage-gated channel subfamily H member 2): cellular pActivity 6.8

Compound: PD194432
